# phosphate transmembrane transporter activity

Organism: Arabidopsis thaliana
Source: Gene Ontology annotations
Aspect: molecular function
Evidence codes: IBA biological aspect of ancestor; IDA direct assay; IEA electronic annotation; IGI genetic interaction; IMP mutant phenotype; ISS sequence or structural similarity

Enables the transfer of phosphate ions from one side of a membrane to the other, up its concentration gradient. The transporter binds the solute and undergoes a series of conformational changes. Transport works equally well in either direction and is driven by a chemiosmotic source of energy. Secondary active transporters include symporters and antiporters.

Genes annotated directly (22):
- PHT1;7 (phosphate transporter 1;7): enables, IEA
- ABCI17 (non-intrinsic ABC protein 3): enables, IEA
- APC1 (Mitochondrial substrate carrier family protein): enables, IDA PMID:26140942; IDA PMID:26444389; IEA
- PHT1;3 (phosphate transporter 1;3): enables, IEA; ISS PMID:9872450
- PHT1;5 (phosphate transporter 1;5): enables, IEA; ISS PMID:9872450
- GPT1 (glucose 6-phosphate/phosphate translocator 1): enables, IDA PMID:15722468
- APC3 (Mitochondrial substrate carrier family protein): enables, IDA PMID:26140942; IDA PMID:26444389; IEA
- PHT1;6 (phosphate transporter 1;6): enables, IEA; ISS PMID:9872450
- PHT1;1 (phosphate transporter 1;1): enables, IMP PMID:17400898; IDA PMID:9192698; IEA
- PHT1;9 (phosphate transporter 1;9): enables, IGI with SGD:S000004592 PMID:22578268
- PHT4;6 (phosphate transporter 4;6): enables, IDA PMID:18086223; IEA
- PHT4;2 (phosphate transporter 4;2): enables, IDA PMID:18086223; IMP PMID:21960139; IBA; IEA
- PHO1 (phosphate 1): enables, IDA PMID:22449068; IBA
- APC2: enables, IDA PMID:26140942; IDA PMID:26444389; IEA
- GPT2 (glucose-6-phosphate/phosphate translocator 2): enables, IDA PMID:15722468
- PHT4;5 (phosphate transporter 4;5): enables, IDA PMID:18086223; IEA
- PHT1;4 (phosphate transporter 1;4): enables, IEA; ISS PMID:9872450
- PHT4;3 (phosphate transporter 4;3): enables, IDA PMID:18086223; IBA; IEA
- PHT4;1 (phosphate transporter 4;1): enables, IDA PMID:18086223; IEA
- PHT1;2 (phosphate transporter 2): enables, IEA; ISS PMID:9872450
- AT1G63010 (Major Facilitator Superfamily with SPX (SYG1/Pho81/XPR1) domain-containing protein): enables, IDA PMID:26554016; IGI with SGD:S000003549 PMID:27029856; IBA
- ANTR2 (Major facilitator superfamily protein): enables, IDA PMID:18086223; IEA

Genes annotated directly: enables, IBA (12):
AT1G69480 AT1G26730 AT4G22990 AT2G03250 AT2G03240 AT1G14040 SHB1 AT4G11810 AT2G03260 AT1G35350 PHO1;H1 AT3G29060

Genes annotated directly: enables, IEA; IBA (4):
- PHT3;2 (phosphate transporter 3;2)
- PHT3;1 (phosphate transporter 3;1)
- PHT3;3 (phosphate transporter 3;3)
- PHT2;1 (phosphate transporter 2;1)

Further genes annotated to more specific terms (5):
CUE1, G3Pp3, G3Pp4, G3Pp5, PPT2

Identifier: GO:0005315
Synonyms: inorganic phosphate transmembrane transporter activity
Parent terms: is a secondary active transmembrane transporter activity
Child terms with annotated genes: low-affinity phosphate transmembrane transporter activity (1); organophosphate:phosphate antiporter activity (5); ATPase-coupled phosphate ion transmembrane transporter activity (1)
